# spermatozoon

Organism: Sus scrofa
Source: TISSUES (Jensen lab), knowledge channel; confidence from 1 to 5
Aspect: BrendaTissueOBO

A motile male gamete of an animal usually with rounded or elongate head and a long posterior flagellum.

Genes annotated directly: confidence 4, UniProtKB-RC (5):
- ACR (acrosin)
- AQN-1 (AQN-1 protein)
- AWN (sperm associated AWN protein)
- PRM1 (protamine 1)
- PSP-I (porcine seminal protein I)

Identifier: BTO:0001277
Parent terms: is a germ cell; part of semen
